Disease: Motor Neuron Disease, Lower
Species: Homo sapiens
Database: DisGeNET, curated associations
UMLS: C0270764
Class: Disease or Syndrome

Associated genes (4):
- SOD1 (superoxide dismutase 1): score 0.33; CTD; 1 papers
- VIM (vimentin): score 0.30; CTD; 1 papers
- PNPLA6 (patatin like domain 6, lysophospholipase): score 0.30; CTD; 2 papers
- PRDX3 (peroxiredoxin 3): score 0.30; CTD; 1 papers
